LINC01594
Homo sapiens, Enrichr library lncHUB lncRNA Co-Expression

Set type: genes whose expression correlates most with the named gene across public RNA-seq samples
Resource: https://amp.pharm.mssm.edu/lnchub/

Genes (100):
- ADAP1 (ArfGAP with dual PH domains 1)
- ANKDD1B (ankyrin repeat and death domain containing 1B)
- ANKRD40CL (ANKRD40 C-terminal like)
- ANKS4B (ankyrin repeat and sterile alpha motif domain containing 4B)
- ANO9 (anoctamin 9)
- ATP10B (ATPase phospholipid transporting 10B (putative))
- BACE2 (beta-secretase 2)
- BAIAP2L2 (BAR/IMD domain containing adaptor protein 2 like 2)
- BCL2L14 (BCL2 like 14)
- BCL2L15 (BCL2 like 15)
- BNIP5 (BCL2 interacting protein 5)
- C12orf75 (chromosome 12 open reading frame 75)
- C5orf52 (chromosome 5 open reading frame 52)
- CALML4 (calmodulin like 4)
- CAPN10 (calpain 10)
- CAPN15 (calpain 15)
- CDH17 (cadherin 17)
- CDX1 (caudal type homeobox 1)
- CDX2 (caudal type homeobox 2)
- CLRN3 (clarin 3)
- CNPPD1 (cyclin Pas1/PHO80 domain containing 1)
- COX19 (cytochrome c oxidase assembly factor COX19)
- CYCS (cytochrome c, somatic)
- DNASE1 (deoxyribonuclease 1)
- DNM2 (dynamin 2)
- DOK4 (docking protein 4)
- DSG2 (desmoglein 2)
- ELOVL7 (ELOVL fatty acid elongase 7)
- EPCAM (epithelial cell adhesion molecule)
- EPS8 (EGFR pathway substrate 8, signaling adaptor)
- EPS8L3 (EPS8 signaling adaptor L3)
- ESRRA (estrogen related receptor alpha)
- F2RL1 (F2R like trypsin receptor 1)
- FAM3D (FAM3 metabolism regulating signaling molecule D)
- FCSK (fucose kinase)
- FHIP1B (FHF complex subunit HOOK interacting protein 1B)
- FNIP2 (folliculin interacting protein 2)
- FXYD2 (FXYD domain containing ion transport regulator 2)
- GCC2 (GRIP and coiled-coil domain containing 2)
- GMDS (GDP-mannose 4,6-dehydratase)
- GPR35 (G protein-coupled receptor 35)
- GSKIP (GSK3B interacting protein)
- GUCY2C (guanylate cyclase 2C)
- HEPH (hephaestin)
- HKDC1 (hexokinase domain containing 1)
- HNF1A (HNF1 homeobox A)
- HNF4A (hepatocyte nuclear factor 4 alpha)
- HNF4G (hepatocyte nuclear factor 4 gamma)
- HOXA13 (homeobox A13)
- HOXB9 (homeobox B9)
- IHH (Indian hedgehog signaling molecule)
- KRTAP5-1 (keratin associated protein 5-1)
- LACTB2 (lactamase beta 2)
- LGALS3 (galectin 3)
- LLGL2 (LLGL scribble cell polarity complex component 2)
- MAP3K21 (mitogen-activated protein kinase kinase kinase 21)
- MGAT4B (alpha-1,3-mannosyl-glycoprotein 4-beta-N-acetylglucosaminyltransferase B)
- MISP (mitotic spindle positioning)
- MLEC (malectin)
- MRRF (mitochondrial ribosome recycling factor)
- MTMR11 (myotubularin related protein 11)
- MUC13 (mucin 13, cell surface associated)
- MYO7B (myosin VIIB)
- NCR3LG1 (natural killer cell cytotoxicity receptor 3 ligand 1)
- NEK3 (NIMA related kinase 3)
- NHEJ1 (non-homologous end joining factor 1)
- NHERF4 (NHERF family PDZ scaffold protein 4)
- PDSS1 (decaprenyl diphosphate synthase subunit 1)
- PIP5K1B (phosphatidylinositol-4-phosphate 5-kinase type 1 beta)
- PKP2 (plakophilin 2)
- PLEKHB2 (pleckstrin homology domain containing B2)
- PLS1 (plastin 1)
- POF1B (POF1B actin binding protein)
- PRKAB1 (protein kinase AMP-activated non-catalytic subunit beta 1)
- PRR13 (proline rich 13)
- PRR15L (proline rich 15 like)
- PTPN3 (protein tyrosine phosphatase non-receptor type 3)
- RAB19 (RAB19, member RAS oncogene family)
- RBM47 (RNA binding motif protein 47)
- RNF186 (ring finger protein 186)
- SAMD5 (sterile alpha motif domain containing 5)
- SEMA4G (semaphorin 4G)
- SGK2 (serum/glucocorticoid regulated kinase 2)
- SLC12A2 (solute carrier family 12 member 2)
- SLC44A3 (solute carrier family 44 member 3)
- SLC67A2 (solute carrier family 67 member 2)
- SLC6A20 (solute carrier family 6 member 20)
- STX3 (syntaxin 3)
- SULT1C2 (sulfotransferase family 1C member 2)
- TMEM63A (transmembrane protein 63A)
- TNFRSF11A (TNF receptor superfamily member 11a)
- TOR4A (torsin family 4 member A)
- TRABD2A (TraB domain containing 2A)
- TRIM15 (tripartite motif containing 15)
- TSPAN8 (tetraspanin 8)
- UGT8 (UDP glycosyltransferase 8)
- USH1C (USH1 protein network component harmonin)
- VDAC1 (voltage dependent anion channel 1)
- VIL1 (villin 1)
- ZDHHC23 (zDHHC palmitoyltransferase 23)
